microRNA set: protein-arginine N-methyltransferase activity (GO:0016274)
Species: Rattus norvegicus
Database: miEAA, GO Annotations indirect mature

microRNAs (1):
- rno-miR-18a-5p
